Compound: 2-Methoxy-1,4-naphthoquinone
Species: Homo sapiens
Database: DSigDB
Evidence: PubChem bioassay activity

Targets (20):
- APAF1 (apoptotic peptidase activating factor 1)
- ATAD5 (ATPase family AAA domain containing 5): Potency 18.3489 uM
- CFTR (CF transmembrane conductance regulator)
- DRD3 (dopamine receptor D3)
- FEN1 (flap structure-specific endonuclease 1): Potency 10.0 uM
- GMNN (geminin DNA replication inhibitor): Potency 18.3564 uM
- HCRTR1 (hypocretin receptor 1)
- IDH1 (isocitrate dehydrogenase (NADP(+)) 1): Potency 11.5821 uM
- MDM2 (MDM2 proto-oncogene)
- MDM4 (MDM4 regulator of p53)
- MITF (melanocyte inducing transcription factor)
- NFE2L2 (NFE2 like bZIP transcription factor 2): Potency 23.1093 uM
- PAFAH1B3 (platelet activating factor acetylhydrolase 1b catalytic subunit 3)
- POLI (DNA polymerase iota): Potency 14.1254 uM
- SENP6 (SUMO specific peptidase 6)
- SENP8 (SUMO peptidase family member, NEDD8 specific)
- SMAD3 (SMAD family member 3): Potency 1.4125 uM
- TDP1 (tyrosyl-DNA phosphodiesterase 1): Potency 3.6626 uM; Potency 4.1095 uM
- TNFRSF10B (TNF receptor superfamily member 10b)
- USP1 (ubiquitin specific peptidase 1): Potency 12.5893 uM
